Compound: CHEBI:39255
Species: Homo sapiens
Database: DSigDB
Evidence: PubChem bioassay activity

Targets (3):
- HSPB1 (heat shock protein family B (small) member 1): Ratio Potency (uM) 37.4309 uM
- NFE2L2 (NFE2 like bZIP transcription factor 2): Potency 68.5896 uM
- NR3C1 (nuclear receptor subfamily 3 group C member 1): Potency 24.5412 uM
